Organism: Xenopus tropicalis
Source: Alliance of Genome Resources disease annotations
Evidence codes: IEA electronic annotation

Associated genes (16):
- muc1 (mucin 1, cell surface associated): marker via orthology, IEA based on MUC1 (Hsa)
- ctsg (cathepsin G): marker via orthology, IEA based on GZMB (Hsa)
- cxcl10 (C-X-C motif chemokine ligand 10): marker via orthology, IEA based on CXCL10 (Hsa)
- ccl5 (chemokine (C-C motif) ligand 5): marker via orthology, IEA based on Ccl5 (Rno)
- cxcl9 (C-X-C motif chemokine ligand 9): marker via orthology, IEA based on CXCL10 (Hsa)
- mmp9.2 (matrix metallopeptidase 9 gene 2): marker via orthology, IEA based on MMP9 (Hsa)
- mbl2 (mannose binding lectin 2): implicated via orthology, IEA based on MBL2 (Hsa)
- XB5952892 (uncharacterized XB5952892): marker via orthology, IEA based on SFTPD (Hsa)
- nos3 (nitric oxide synthase 3): marker via orthology, IEA based on Nos3 (Rno)
- edn1 (endothelin 1): implicated via orthology, IEA based on EDN1 (Hsa)
- LOC100496055 (pulmonary surfactant-associated protein D): marker via orthology, IEA based on SFTPD (Hsa)
- tlr9 (toll like receptor 9): implicated via orthology, IEA based on TLR9 (Hsa)
- cd86 (T-lymphocyte activation antigen CD86): implicated via orthology, IEA based on Cd86 (Rno)
- nos2 (nitric oxide synthase 2): marker via orthology, IEA based on NOS2 (Hsa)
- ace (angiotensin I converting enzyme): implicated via orthology, IEA based on Ace (Rno)
- foxp3 (forkhead box P3): marker via orthology, IEA based on Foxp3 (Rno)

Further genes annotated to more specific terms (1):
tnfrsf1a

Disease: bronchiolitis obliterans
A obstructive lung disease involving obstruction of the bronchioles due to inflammation and fibrosis which occurs as a complication of various lung conditions or physiological insults.
Identifier: DOID:2799
Synonyms: bronchiolitis exudativa; bronchiolitis fibrosa obliterans; Constrictive Bronchiolitides; Constrictive Bronchiolitis; Exudative Bronchiolitides; Exudative Bronchiolitis
Parent terms: is a bronchiolitis; is a interstitial lung disease
Child terms with annotated genes: Organizing Pneumonia (1)
